# IKZF4 (IKAROS family zinc finger 4)

Organism: Homo sapiens
Source: ChEA3 tissue library, lymphatic
Content: genes co-expressed with the factor in samples of this tissue

Co-expressed genes (300):
EIF4EP2, ETV7, BLM, NOD2, BHLHE40, ALOX5AP, HAVCR2, CSF2RB, DCPH1, CRISPLD1, INSRR, GBP5, IRF1, ERI1, AC006014.7, BAK1, PTGER3, GYG1, LTA, AC083899.3, GZMA, TANK, ODAPH, ST20-MTHFS, RNF157,
CCL1, PGD, ISOC1, TM6SF1, SLAMF7, RAB8A, CISH, SLAMF1, MINDY1, CD274, CCDC134, LIMK2, LINC02694, KIR2DL4, CSNK2B, ACAA2, MORN2, CYP26A1, GDE1, STIM1, RHEBL1, TAP1, SLFN12, VCF1, LACC1,
DOK1, IFNG, FBXO6, CLDND1, CD58, RP5-979D14.1, DPP4, IL2RB, MRPS6, GZMB, LINGO4, PSTPIP2, RGS6, GLRXP3, IVNS1ABP, BANF1P3, ID2, PAK1, IL26, SV2A, CTD-2014B16.2, ASPHD2, MSC, PSAT1P1, RP11-154D3.1,
B3GNT8, RRM2, CKAP2L, CTD-3214H19.4, ADAM8, RAB33A, CASP3, TGM5, RP11-298A10.2, PSME2P2, YARS1, RIOK3, CCR1, IL12RB1, EDC3, NRM, PIM1, COXFA4L3, TPI1, AC112497.1, PITPNB, SUMO4, CYTIP, PLIN2, SPCS2P4,
NCR3, HMSD, RP11-628J14.1, SLC25A44, MB21D2, RP11-61L23.2, MAD2L2, USB1, GBP2, ATP8B4, OXNAD1, C11orf42, HNRNPKP4, PRF1, CD86, GPR35, CDC20B, CCND2, TXNDC12, ALAS1, ETV3L, LHX1, CTD-3035D6.1, KIAA1217, RP11-673D15.8,
NDFIP2, PSMA1, ADGRG3, SPRYD7, SUCLG2P2, CDKL4, FANCD2OS, FASLG, CXCR6, RP11-64K7.1, GAPDHP21, LPXN, RP11-149F8.3, AK2, AC115617.2, TNF, APOL4, CCNA1, OLIG1, PSMA6, HNRNPCP3, PIGS, WARS1, PSME2, STAMBPL1,
EBP, CENPCP1, IL32, IRF5, RP11-51L5.5, TAF1A, FCER1G, ATP5MC2P4, UBE2V1P2, MKNK1, RNF4, AC068044.1, ENO1, ALDOC, GOT2P2, RP11-302B13.5, CMTM6, SHKBP1, RP11-172F4.2, ACTBP14, NUDT5, B4GALNT1, ABCD2, CTD-2207O23.10, RP13-228J13.8,
STAT4, PPFIA4, CFAP119, POC1B, ICE2P2, ARL6IP6, CEP20, LYSMD4, PGK1, POLR3C, AC254944.1, PSAT1, S100A11P1, GOLGA8IP, NCAM1, RP5-837I24.1, RP11-307P22.1, RP11-356C4.6, NCF4, SH3GL1P2, ARHGEF3, TXNDC17, RP11-486O13.3, CTD-3148I10.9, FYCO1,
KRT18P47, OSTF1P1, OSM, PSMD7P1, MTND4P22, RP11-446E9.1, GAPDHP74, ADGRE3, POM121L8P, JAGN1, SLFN13, CTD-2555K7.3, ZNF565, RP11-543P15.1, CCR5, PGAM1, RP11-1134I14.4, BEND3P2, KCNAB2, ELOVL6, RP11-775J23.2, RP11-355K23B.1, DTX2P1, CCDC74B, PRELID1P1,
AURKB, RP1-13D10.3, CKLF, UBQLN4P1, ZNF79, KRT18P36, USP12PY, ARCN1, RP11-753B7.2, TOMM20P2, RP11-12M9.4, SIRPAP1, GPAT3, ABHD17AP4, ARPC3P5, SMIM9, ALDOA, PROK1, TMEM106C, HS6ST1P1, GBP4, ACTG1P11, ACTG1P2, RPL12P11, RPS4XP13,
C19orf73, ARPC2, MAP3K8, SLC16A6P1, ATP2B4, RP11-460N20.7, C5orf22, GAPDHP64, UCP2, CMTM5, RAC2, IL33R, RP11-196I18.3, MARS1, TNFRSF18, MTFR2, FBXO5, RAD51L3-RFFL, UQCRFS1P1, GU182353.1, SLC35D1, MTHFD2, RP11-815N9.2, KIF5A, RP11-8H2.1,
SELPLG, CA13, GPI, TGOLN2, NHLRC4, KLRC1, NEK2P4, CSTF2, CIMIP2B, RP11-613M10.8, CETN4P, CKLF-CMTM1, ASNSP1, UBAP1, SRSF10P1, PGDP1, GAPDHP75, DACH2, KPNA2, CASR, ACAT2, KCNH5, MYO1G, UQCC6, AP000295.9
